Disease: Anterior maxillary protrusion-strabismus-intellectual disability syndrome
Species: Homo sapiens
Database: Orphanet rare diseases and associated genes
Description: A rare genetic multiple congenital anomalies/dysmorphic syndrome characterized by the association of severe intellectual disability, strabismus, and anterior maxillary protrusion with vertical maxillary excess, open bite, and prominent crowded teeth. Mild cochlear hearing loss has been reported in addition.
Identifier: ORPHA:562559
Parent terms: is a Malformation syndrome with odontal and/or periodontal component; is a Multiple congenital anomalies/dysmorphic syndrome-intellectual disability; is a Genetic multiple congenital anomalies/dysmorphic syndrome-intellectual disability; is a Rare genetic odontologic disease; is a Syndromic genetic disorder with strabismus; is a Syndromic disorder with strabismus

Associated genes (1):
- SOBP (sine oculis binding protein homolog): disease-causing germline mutation(s), PMID:17618476 PMID:21035105
